Cell type: CD4+ T cell, Umbilical cord blood
Species: Homo sapiens
Database: CellMarker 2.0
Cell Ontology: CL:0000624
Papers: Human Regulatory T Cells From Umbilical Cord Blood Display Increased Repertoire Diversity and Lineage Stability Relative to Adult Peripheral Blood. Frontiers in immunology 2020 (PMID 32351504)
Tissue: Umbilical cord blood
Condition: normal

Marker genes (4):
- TNFRSF9 (TNF receptor superfamily member 9): experiment (PMID 32351504)
- IKZF2 (IKAROS family zinc finger 2): experiment (PMID 32351504)
- FOXP3 (forkhead box P3): experiment (PMID 32351504)
- TIGIT (T cell immunoreceptor with Ig and ITIM domains): experiment (PMID 32351504)
